mammary gland tumor cell
Homo sapiens, Harmonizome dataset TISSUES Text-mining Tissue Protein Expression Evidence Scores

Set type: tissue
Association: protein-tissue associations from automated text-mining of biomedical literature
Measurement: association by text-mining

Genes (8):
PATJ, BPI, MTTP, PTGER4, CCL5, LTF, PTEN, SELE
